# Oculomotor apraxia

Organism: Homo sapiens
Source: Enrichr library DisGeNET
Set type: genes associated with a disease
Resource: https://www.disgenet.org

Genes (55):
- AFG3L2 (AFG3 like matrix AAA peptidase subunit 2)
- AFP (alpha fetoprotein)
- AHI1 (Abelson helper integration site 1)
- ALDH3A2 (aldehyde dehydrogenase 3 family member A2)
- APTX (aprataxin)
- ARL13B (ARF like GTPase 13B)
- ARMC9 (armadillo repeat containing 9)
- ATM (ATM serine/threonine kinase)
- ATXN2 (ataxin 2)
- B9D1 (B9 domain containing 1)
- BRAF (B-Raf proto-oncogene, serine/threonine kinase)
- CC2D2A (coiled-coil and C2 domain containing 2A)
- CEP104 (centrosomal protein 104)
- CEP120 (centrosomal protein 120)
- CEP290 (centrosomal protein 290)
- CEP41 (centrosomal protein 41)
- CPLANE1 (ciliogenesis and planar polarity effector complex subunit 1)
- CSPP1 (centrosome and spindle pole associated protein 1)
- CSTB (cystatin B)
- DHX30 (DExH-box helicase 30)
- DLAT (dihydrolipoamide S-acetyltransferase)
- DNM1L (dynamin 1L)
- EXOSC3 (exosome component 3)
- FA2H (fatty acid 2-hydroxylase)
- GBA1 (glucosylceramidase beta 1)
- GRID2 (glutamate ionotropic receptor delta type subunit 2)
- HYLS1 (HYLS1 centriolar and ciliogenesis associated)
- INPP5E (inositol polyphosphate-5-phosphatase E)
- KATNIP (katanin interacting protein)
- KIAA0586 (KIAA0586)
- LAMA1 (laminin subunit alpha 1)
- MKS1 (MKS transition zone complex subunit 1)
- MRE11 (MRE11 double strand break repair nuclease)
- NPHP1 (nephrocystin 1)
- PEX2 (peroxisomal biogenesis factor 2)
- PIBF1 (progesterone immunomodulatory binding factor 1)
- PIK3R5 (phosphoinositide-3-kinase regulatory subunit 5)
- PNKP (polynucleotide kinase 3'-phosphatase)
- RPGRIP1L (RPGRIP1 like)
- SETX (senataxin)
- SPR (sepiapterin reductase)
- SQSTM1 (sequestosome 1)
- TCTN1 (tectonic family member 1)
- TCTN2 (tectonic family member 2)
- TMEM138 (transmembrane protein 138)
- TMEM216 (transmembrane protein 216)
- TMEM231 (transmembrane protein 231)
- TMEM237 (transmembrane protein 237)
- TMEM67 (transmembrane protein 67)
- TOE1 (target of EGR1, exonuclease)
- TPO (thyroid peroxidase)
- TPP1 (tripeptidyl peptidase 1)
- TREM2 (triggering receptor expressed on myeloid cells 2)
- TYROBP (transmembrane immune signaling adaptor TYROBP)
- ZC4H2 (zinc finger C4H2-type containing)
